# Houge-Janssens syndrome type 3

Organism: Homo sapiens
Source: Orphanet rare diseases and associated genes

Associated genes (1):
- PPP2CA (protein phosphatase 2 catalytic subunit alpha): disease-causing germline mutation(s), PMID:36531959 PMID:39978342

Identifier: ORPHA:726659
Parent terms: is a Houge-Janssens syndrome
